Organism: Homo sapiens
Source: miEAA, NPInter mature

microRNAs (1):
- hsa-miR-106a-3p

microRNA set: RP5-1007M22.3
